Organism: Homo sapiens
Source: HGNC gene groups

Members (4):
- SYNGR3 (synaptogyrin 3)
- SYNGR4 (synaptogyrin 4)
- SYNGR1 (synaptogyrin 1)
- SYNGR2 (synaptogyrin 2)

Gene group: Synaptogyrins (SYNGR)
References: PMID:10383386.
Identifier: HGNC group 1475
Parent terms: subgroup of Tetraspan vesicle membrane proteins; subgroup of MARVEL domain containing
